L023103
Homo sapiens, Probes & Drugs

Targets (4):
- AVPR1A (arginine vasopressin receptor 1A): antagonist; biochemical pActivity 7.4; cellular pActivity 7.38
- AVPR1B (arginine vasopressin receptor 1B): cellular pActivity 5.45
- AVPR2 (arginine vasopressin receptor 2): biochemical pActivity 9.17
- OXTR (oxytocin receptor): antagonist; biochemical pActivity 9.2; cellular pActivity 8.52
